Organism: Homo sapiens
Source: TISSUES (Jensen lab), knowledge channel; confidence from 1 to 5
Aspect: BrendaTissueOBO

Genes annotated directly: confidence 4, UniProtKB-RC (65):
- H3BN98_HUMAN
- ADH7 (alcohol dehydrogenase 7 (class IV), mu or sigma polypeptide)
- IL22RA1 (interleukin 22 receptor subunit alpha 1)
- SDR9C7 (short chain dehydrogenase/reductase family 9C member 7)
- CALML3 (calmodulin like 3)
- ENTPD3 (ectonucleoside triphosphate diphosphohydrolase 3)
- TRIM16L (tripartite motif containing 16 like (pseudogene))
- PARN (poly(A)-specific ribonuclease)
- CES1 (carboxylesterase 1)
- KRT78 (keratin 78)
- SOX15 (SRY-box transcription factor 15)
- BKGD (beta-keto-L-gulonate decarboxylase)
- ZNF780A (zinc finger protein 780A)
- ODC1 (ornithine decarboxylase 1)
- USP40 (ubiquitin specific peptidase 40)
- ECHDC3 (enoyl-CoA hydratase domain containing 3)
- PPWD1 (peptidylprolyl isomerase domain and WD repeat containing 1)
- ARL6IP1 (ARL6 interacting reticulophagy regulator 1)
- IL36A (interleukin 36 alpha)
- CAAP1 (caspase activity and apoptosis inhibitor 1)
- MUC21 (mucin 21, cell surface associated)
- CRIPAK
- FHL1 (four and a half LIM domains 1)
- CTSB (cathepsin B)
- TGM1 (transglutaminase 1)
- AQP3 (aquaporin 3 (Gill blood group))
- IL1RN (interleukin 1 receptor antagonist)
- SPINK7 (serine peptidase inhibitor Kazal type 7)
- SCNM1 (sodium channel modifier 1)
- TBC1D22A (TBC1 domain family member 22A)
- MFSD1 (major facilitator superfamily domain containing 1)
- LSP1 (lymphocyte specific protein 1)
- CEACAM7 (CEA cell adhesion molecule 7)
- ACADSB (acyl-CoA dehydrogenase short/branched chain)
- DERL1 (derlin 1)
- FAM76A (family with sequence similarity 76 member A)
- PAX9 (paired box 9)
- SERPINB8 (serpin family B member 8)
- SLC1A5 (solute carrier family 1 member 5)
- RNF19B (ring finger protein 19B)
- MMP10 (matrix metallopeptidase 10)
- RHCG (Rh family C glycoprotein)
- DDX20 (DEAD-box helicase 20)
- RIT1 (Ras like without CAAX 1)
- RAET1E (retinoic acid early transcript 1E)
- MMP13 (matrix metallopeptidase 13)
- EFCAB7 (EF-hand calcium binding domain 7)
- CRNN (cornulin)
- TMPRSS11B (transmembrane serine protease 11B)
- SERPINB4 (serpin family B member 4)
- RBP1 (retinol binding protein 1)
- DSN1 (DSN1 component of MIS12 kinetochore complex)
- SERPINB5 (serpin family B member 5)
- ARL6IP6 (ARF like GTPase 6 interacting protein 6)
- ANAPC5 (anaphase promoting complex subunit 5)
- A8K854_HUMAN
- NRBF2 (nuclear receptor binding factor 2)
- TMPRSS11A (transmembrane serine protease 11A)
- YAP1 (Yes1 associated transcriptional regulator)
- TUBB3 (tubulin beta 3 class III)
- SNX16 (sorting nexin 16)
- PLOD2 (procollagen-lysine,2-oxoglutarate 5-dioxygenase 2)
- SCEL (sciellin)
- PGLYRP4 (peptidoglycan recognition protein 4)
- LCN2 (lipocalin 2)

Term: esophagus
A muscular tube that in humans is about nine inches (23 centimeters) long and passes from the pharynx down the neck between the trachea and the spinal column and behind the left bronchus where it pierces the diaphragm slightly to the left of the middle line and joins the cardiac end of the stomach.
Identifier: BTO:0000959
Parent terms: part of alimentary canal
